Transcription factor: PHF1 (PHD finger protein 1)
Species: Homo sapiens
Database: ChEA3 tissue library, upper GI
Content: genes co-expressed with the factor in samples of this tissue

Co-expressed genes (300):
OR8B1P, FFAR1, SMIM45, RP11-446P9.1, NOP56P3, HMGB1P24, ANKRD31, PARP4P2, RPL12P1, HMGB1P28, PLIN1, BBS12, CWC25, RP11-566K19.8, ZNF574, TMA7, MN1, MS4A15, HNRNPA3P9, KYAT1, CTD-2515H24.1, HMGCLL1, TMEM109, RPL12P2, PTPN4,
NANOGNBP3, RP11-57C13.5, ARX, UCHL5, HSD17B14, PLEKHG2, CACNA2D2, RP11-161H23.8, PPP1R12C, ST8SIA4, AP4B1, FBXO30, PHKA2, HSD17B7, THRA, LEO1, ADAMTSL1, SAMD8, MFSD6L, TAFAZZIN, IARS2P1, RP11-3K24.1, AC068533.7, RP11-844P9.2, COL21A1,
WDR89, POGZ, NHS, TSC2, MAP3K15, CYB5R1, ZNF449, GBA1LP, NCKAP5, DDX41, ZNF184, NOX5, ZBTB34, STARD8, RP11-383G10.3, APH1B, SUPT6H, ADAMTS18, HDAC9, SLC6A9, PCDHB12, ARAP3, TBK1, DACH2, RAB11FIP3,
SPRYD4, CBLB, MRC2, UBN1, CEP164P1, STRN4, RP11-530A18.1, ACSL4, ZHX1-C8orf76, WASF1, RP11-1212A22.7, FOLH1B, DDT, AGTR2, TLX3, KLHDC1, CDH9, AC006011.4, CCDC22, NONOP2, SLC25A23, GPR88, DERL1, AJAP1, RRBP1,
RPL23AP43, PTGFRN, KAT2A, LITAF, RP11-351O1.3, RPL21P47, NARS2, PDXP, AKR1B1P7, WASHC2EP, HSPBP1, KCNMB2, RP1-223H12.5, LTBP4, KCNH1, NLGN4Y, TMEM182, RP11-79E3.1, YIPF1, SH3PXD2B, LPAR6, CHSY1, SUCO, AADAT, NOD1,
ZNF619, ANKLE2, APELA, CCDC171, YIPF2, GTF3A, TSPAN4, ZNF654, RP11-289K10.1, FARS2, QARS, PARP16, PKN2, RP11-54D18.4, ANAPC5, TMEM151B, TOMM70, NEO1, KRABD3, CSNK1A1L, RP11-514O12.4, LOXL3, SEMA4C, FRG2, STAT5B,
EGR3, LRRC55, SERTM1, MADD, MYEF2, INSYN2A, DAP3P1, COL18A1, ZNF41, TMEM63A, ATG14, TRAM1, ZNF322, RPS24P17, ACER1, CTDP1, F2R, APLP1, PCDHA14, RPS2P55, VPS16, ZBTB39, DNMT1, IDH3G, GADL1,
ASPDH, PLA2G5, CELF3, RAB17, ABCG4, AC073052.1, UBN2, RPS4XP7, LONRF3, HTRA1, WDR31, COMMD3-BMI1, KRT8P12, RARRES2, GPS2, PLEKHH1, EIF4A1P9, SPSB4, MS4A14, RP11-680H20.1, MED15, FMNL3, AC016894.1, PAMR1, DCAF17,
GJC3, KBTBD2, PPM1F, C1R, PSMG1, LINC03042, ZFYVE27, ZFPL1, MLST8, PGM5P2, CAMK2D, RTL5, SKIDA1, RPS18P13, RPL6P8, NLRP8, AMIGO3, TMCO6, PCNX4, RP11-849F2.7, CCT6A3P, CHIAP2, RPS4XP22, DAPK3, TDRKH,
HELZ, WASH5P, USPL1, WDFY3, DNAAF5, CILP, PMM1, RP3-468K18.5, TIMP2, PLAG1, ZNF107, IDUA, RPS3P6, KMT5C, GBGT1, ZNF2, AC073072.1, RP11-889L3.4, AC098614.1, CEP192, TGDS, CDK19, ANKRD29, RASGRP3, TGFBR3,
LACTB2, IGIP, XKR8, ZNF554, RAB3C, FHIP2A, FKBP10, CYGB, ANO6, ERN2, LPXN, ARHGEF17, MMP23B, PKD1P1, FIZ1, RP4-701O16.5, GGH, MROH1, RGL2, SDK2, KANSL3, ATF2, BOC, PLIN2, DOCK6,
MTND4LP5, MRPS18C, SEMA3B, VARS2, CYP26B1, PIKFYVE, C6orf89, MXRA7, LHFPL2, FASTKD1, TMEM116, NPY1R, RPL10AP1, ATP13A1, TRIM26BP, DMXL1, NKX3-2, PTX3, SIPA1L2, SLC67A1-AS, RP11-124L9.1, RP11-21G15.1, EPHA10, HDAC8, ABT1
